Gene list: PMPCA
Species: Homo sapiens
Database: Harmonizome dataset Pathway Commons Protein-Protein Interactions
Description: peptidase (mitochondrial processing) alpha.  (NCBI Entrez Gene Database, 23203)
Link: http://www.ncbi.nlm.nih.gov/gene/23203
Set type: interacting protein
Association: protein-protein associations from low-throughput or high-throughput protein-protein interaction data
Measurement: association by data aggregation

Genes (257):
AARS2, AASS, ABCB7, ACAD9, ACADVL, ACOT9, AFG3L2, AGK, AIFM1, ALDH18A1, ALDH1B1, ALDH1L2, ALDH2, AP2M1, ARHGEF2, ATAD3A, ATAD3B, ATP5F1A, ATP5F1B, ATP5F1C, ATP5MC1, ATP5MG, ATP5PB, ATP5PD, BMPR2,
C11orf58, C1QBP, CEP85L, CERT1, CHCHD1, CLASP2, CLPX, COPS2, COQ2, COQ8A, COX4I1, CPT2, DAP3, DBT, DDX28, DHX30, DLD, DNAJA3, DNAJC19, DTNA, ECH1, ECI1, ERAL1, ERLIN2, ETFA,
FARS2, FASTKD1, FASTKD2, FLAD1, FUCA1, FXN, GADD45GIP1, GLDC, GLUD1, GPRASP1, GRPEL1, GRPEL2, GRSF1, GTPBP10, HADHA, HARS2, HDHD5, HK1, HNRNPDL, HSCB, HSD17B10, HSPA1B, HSPA9, HSPD1, IGF2BP2,
IMMT, ISCA1, KARS1, KIF13B, KIF5B, LDHD, LETM1, LONP1, LRPPRC, MALSU1, MARK1, MARK2, MARK3, MCAT, MCCC2, MCU, ME2, METTL17, MMAB, MMUT, MOV10, MRM1, MRM3, MRPL1, MRPL10,
MRPL11, MRPL12, MRPL13, MRPL14, MRPL15, MRPL16, MRPL17, MRPL18, MRPL19, MRPL2, MRPL20, MRPL21, MRPL22, MRPL24, MRPL27, MRPL28, MRPL3, MRPL32, MRPL37, MRPL39, MRPL4, MRPL40, MRPL41, MRPL43, MRPL44,
MRPL46, MRPL47, MRPL48, MRPL49, MRPL50, MRPL51, MRPL54, MRPL55, MRPL58, MRPL9, MRPS10, MRPS11, MRPS14, MRPS15, MRPS16, MRPS17, MRPS18A, MRPS18B, MRPS2, MRPS21, MRPS22, MRPS23, MRPS24, MRPS25, MRPS26,
MRPS27, MRPS28, MRPS30, MRPS31, MRPS34, MRPS35, MRPS5, MRPS6, MRPS7, MRPS9, MRRF, MTG1, MTIF2, MTPAP, MTRES1, NDUFA13, NDUFA9, NDUFAF3, NDUFS1, NDUFS2, NDUFS3, NDUFS8, NDUFV1, NGRN, NIPSNAP1,
NME4, NOA1, NSUN4, OAT, OXA1L, PAM16, PARS2, PCCB, PDK3, PGAM5, PHB1, PHB2, PHLPP1, PMPCB, PNPT1, POLDIP2, POLRMT, PRDX4, PRDX5, PRKCI, PRORP, PTCD1, PTCD3, PUS1, PUSL1,
PYCR2, RARS2, RBFA, RCC1L, RPUSD3, RPUSD4, SARS2, SDHA, SFXN1, SHMT2, SKIC2, SLC25A1, SLC25A10, SLC25A11, SLC25A12, SLC25A13, SLC25A18, SLC25A3, SLC25A4, SLC25A5, SLC25A6, SLIRP, SNTB2, SSBP1, STOML2,
SUCLA2, SUMO1, SUPV3L1, TARS2, TEFM, TFAM, TFB1M, THNSL1, TIMM17A, TIMM17B, TIMM21, TIMM23, TIMM44, TIMM50, TMLHE, TOP1, TRMT10C, TRUB2, TUFM, TWNK, UBC, UQCRC1, UQCRC2, UQCRFS1, UTP18,
UTRN, VARS2, VDAC1, VDAC3, YARS2, YME1L1, YWHAH
